# AUUAAAG

Organism: Arabidopsis thaliana
Source: miEAA, miRBase Seed family mature

microRNAs (1):
ath-miR1886.3
